LMO3 (LIM domain only 3)
Homo sapiens, TransmiR v3, ChIP-seq

Level 1: binding at a predicted promoter (34):
hsa-mir-6832, hsa-mir-4420, hsa-mir-6819, hsa-mir-6863, hsa-mir-3186, hsa-mir-6080, hsa-mir-4648, hsa-mir-582, hsa-mir-3960, hsa-mir-4457, hsa-mir-7846, hsa-mir-6515, hsa-mir-320e, hsa-mir-24-2, hsa-mir-3908, hsa-mir-1284, hsa-mir-1200, hsa-mir-1976, hsa-mir-4505, hsa-mir-23a, hsa-mir-7159, hsa-mir-6125, hsa-mir-5787, hsa-mir-5093, hsa-mir-3934,
hsa-mir-4489, hsa-mir-4672, hsa-mir-126, hsa-mir-5696, hsa-mir-4632, hsa-mir-27a, hsa-mir-2861, hsa-mir-3945, hsa-mir-6516

Level 2: binding at a promoter supported by high-throughput data (13):
hsa-mir-142, hsa-mir-146a, hsa-mir-199b, hsa-mir-223, hsa-mir-3142, hsa-mir-3154, hsa-mir-4485, hsa-mir-4677, hsa-mir-628, hsa-mir-6771, hsa-mir-6847, hsa-mir-6869, hsa-mir-7848
